Gene set: immunologic
Species: Homo sapiens
Database: Harmonizome dataset GeneRIF Biological Term Annotations
Set type: biological term
Association: gene-biological term associations from literature-supported statements describing functions of genes
Measurement: association by literature curation

Genes (66):
- DOCK8 (dedicator of cytokinesis 8)
- TNFSF13B (TNF superfamily member 13b)
- CXCR4 (C-X-C motif chemokine receptor 4)
- C3AR1 (complement C3a receptor 1)
- IFNG (interferon gamma)
- TNFRSF8 (TNF receptor superfamily member 8)
- CD19 (CD19 molecule)
- DCLRE1C (DNA cross-link repair 1C)
- RFXANK (regulatory factor X associated ankyrin containing protein)
- HLA-DRB1 (major histocompatibility complex, class II, DR beta 1)
- KLRC1 (killer cell lectin like receptor C1)
- NODAL (nodal growth differentiation factor)
- TLR3 (toll like receptor 3)
- HMMR (hyaluronan mediated motility receptor)
- CX3CR1 (C-X3-C motif chemokine receptor 1)
- IL6 (interleukin 6)
- TLR7 (toll like receptor 7)
- SOD2 (superoxide dismutase 2)
- PRF1 (perforin 1)
- IL7R (interleukin 7 receptor)
- IL7 (interleukin 7)
- NGF (nerve growth factor)
- TEX101 (testis expressed 101)
- LRRFIP1 (LRR binding FLII interacting protein 1)
- CXCL14 (C-X-C motif chemokine ligand 14)
- ERAP1 (endoplasmic reticulum aminopeptidase 1)
- CD24 (CD24 molecule)
- IL10 (interleukin 10)
- IL1RN (interleukin 1 receptor antagonist)
- IL2 (interleukin 2)
- IKBKG (inhibitor of nuclear factor kappa B kinase regulatory subunit gamma)
- STAT5B (signal transducer and activator of transcription 5B)
- AIRE (autoimmune regulator)
- LYST (lysosomal trafficking regulator)
- INPP5D (inositol polyphosphate-5-phosphatase D)
- HLA-G (major histocompatibility complex, class I, G)
- MATK (megakaryocyte-associated tyrosine kinase)
- CD27 (CD27 molecule)
- ZFAT (zinc finger and AT-hook domain containing)
- MBL2 (mannose binding lectin 2)
- CHI3L1 (chitinase 3 like 1)
- RAB27A (RAB27A, member RAS oncogene family)
- VDR (vitamin D receptor)
- RHD (Rh blood group D antigen)
- CTAG1B (cancer/testis antigen 1B)
- TLR9 (toll like receptor 9)
- ELMO1 (engulfment and cell motility 1)
- DOCK2 (dedicator of cytokinesis 2)
- WAS (WASP actin nucleation promoting factor)
- IL3 (interleukin 3)
- NTF3 (neurotrophin 3)
- F8 (coagulation factor VIII)
- ICAM1 (intercellular adhesion molecule 1)
- PTPRC (protein tyrosine phosphatase receptor type C)
- IDO1 (indoleamine 2,3-dioxygenase 1)
- CSF2 (colony stimulating factor 2)
- IL5 (interleukin 5)
- TNF (tumor necrosis factor)
- KLRK1 (killer cell lectin like receptor K1)
- SYTL2 (synaptotagmin like 2)
- FCMR (Fc mu receptor)
- MERTK (MER proto-oncogene, tyrosine kinase)
- CTLA4 (cytotoxic T-lymphocyte associated protein 4)
- RHCE (Rh blood group CcEe antigens)
- TRIM21 (tripartite motif containing 21)
- CXCL8 (C-X-C motif chemokine ligand 8)
